HOXD4 (homeobox D4)
Homo sapiens, ChEA3 tissue library, retina

Content: genes co-expressed with the factor in samples of this tissue

Co-expressed genes (300):
HOXD3, RPL41P2, AK2, MT1JP, FTH1P1, KRT18P15, GFPT2, RP11-212D19.4, RP11-592N21.1, RP13-39P12.2, MYEOV, RP11-198M15.1, HOXC8, MTMR12, KRT18P12, LAMB3, TARS1, HELZ2, KRT8P31, RP11-391L3.5, RPS5P2, UTP4, RELB, MARS1, LAMTOR5P1,
RP5-867C24.1, RP11-95M15.2, RP11-864N7.2, AREG, FDPSP7, FTH1P4, RP11-314N13.10, KLHDC4, ABTB2, FDPSP3, TERT, RP11-204C16.4, CCT5, IRAK2, ARHGEF35, RP11-429A20.2, RCC1, CHST7, SF3A3P1, AC013410.1, KRT18P61, ATG101, CDC25B, PRKAG2, HAVCR1,
TRIM25, PAX8, YBX1P8, TPT1P13, EIF3FP1, TMEM200B, ZC3H12A, H2AB3, ERRFI1, NOC2L, HOXD10, IFITM9P, NFKBIE, CLDN1, NIP7, RARRES2P6, EIF4BP5, ACTG1P10, AKIRIN1P2, SLCO4A1, AC010240.2, DRC10, AL356585.1, AL356585.2, YBX1P1,
PISD, PAX2, NDUFA9P1, HOXD11, BAIAP2L1, RP11-365D23.4, HMGB2P1, AARS1, RP11-571F15.3, DDX27, RP11-395L14.17, IER3, TIMD4, PDZK1IP1, UTP14A, RP11-466H18.1, PLEK2, BTF3P6, EBNA1BP2, CDC42P1, TNFSF18, DUSP5, DFFA, FRMD8, DNAJB6,
ABCF2, CXCL8, RPS6KA1, PSME2, CXCL2, SHH, GNL3L, HOXD9, EIF5AL1, PLP2, RP11-686G8.1, RBPMSLP, HNF1B, RPS26P54, EREG, HSP90AB4P, MTHFD1L, RP11-325E14.5, HSPE1P8, ARHGEF34P, OSMR, IL6, HNRNPA1P15, AKR1B1, ZFP64,
CPNE1, OR2A7, NUB1, KLRC2, AC013444.1, STK10, CXCL1, RP13-492C18.2, AC013467.1, GART, RP11-316K19.3, AIMP1P2, RP5-1099D15.1, SECTM1, LIF, RPS3P7, NEURL3, ECE1, KLRC3, CCNJP2, CCL20, PTRH2, KRT18P60, ZNF587P1, HOXD8,
TNF, HORMAD1, BCAR3, ICAM1, TNFAIP2, ARHGEF5, IL17C, EIF4BP6, TNIP1, HNRNPA1P50, ITGB3, SFTPA1, CDCP1, ADAT1, CLIP2, NSUN2, NFU1P2, ENO1, RBMX2P2, RP11-182I10.1, ADGRG6, ERBB3, CBS, EFHD2, CPNE2,
MRPL42P6, RP5-1049G16.4, WNT7B, SLC48A1, DENND3, RAPGEF3, CLIC1, YARS1, AC013410.2, RAB3D, MTG2, COX6CP1, ZNF335, SF3B3, RP13-492C18.1, RBM22P3, AHCY, PIP5KL1, SNX9, RP11-883G10.1, RP5-1041C10.3, SHC1, ACTR5, CD40, PDGFB,
FDX1P1, ENTPD6, MOB3C, TGFA, ISG20, RPL23AP2, CEP72, RPS3, ME2P1, DUXAP8, UPP1, SERTAD1, LDHAP2, RP11-129B9.2, FLNB, WDR70, TUBB8B, CCDC86, NOP2, MICB, RP11-613E4.5, LRP5L, SFN, AADACL2, LAT2,
SLC8B1, TAP2, ATG7, TRIB3, PLAU, CATSPERZ, SFTPA2, MRTO4, SKAP2, CTC-451P13.1, TPD52L2, GCNT7, GDF15, RP11-164H5.1, PUS1, TXNDC12, CD37, TOP1MT, TRIML2, NFKB2, CTD-2132N18.3, DUXAP9, GALNS, NCOA3, GSS,
AC007919.19, PRELID3BP7, NUAK2, HDAC1, CPT1A, LAMC2, MAD2L2, RAB19, CXCL3, CHMP1A, RP11-231N9.1, ELL, NAT10, RP11-333E13.2, NRG2, OAS3, ZC3H18, HMGB1P24, SPATA2L, C11orf91, SQOR, RP11-709P2.1, RP11-758B24.1, RPL12P14, CFL1P5,
ZNFX1, RP6-191P20.3, HMSD, SERBP1P4, GAPDHP61, TCL1B, CRLS1, KLRC4, RBCK1, MRGBP, HNRNPF, TRIP10, RP11-646D13.1, RP11-330L19.2, ELK1, ETV4, RPL10AP1, BLZF2P, TNFRSF10A, PEDS1-UBE2V1, GAPDHP49, POFUT1, SETP8, HOXD1, SBNO2
